Organism: Homo sapiens
Source: Enrichr library HuBMAP ASCT plus B augmented w RNAseq Coexpression
Set type: marker genes of a cell type
Resource: https://hubmapconsortium.github.io/ccf-asct-reporter/

Genes (101):
- CLECL1 (C-type lectin like 1)
- NCF1B (neutrophil cytosolic factor 1B (pseudogene))
- HLA-DPB1 (major histocompatibility complex, class II, DP beta 1)
- NCKAP1L (NCK associated protein 1 like)
- CD53 (CD53 molecule)
- CD300A (CD300a molecule)
- PLEK (pleckstrin)
- FGD2 (FYVE, RhoGEF and PH domain containing 2)
- HCLS1 (hematopoietic cell-specific Lyn substrate 1)
- EVI2B (ecotropic viral integration site 2B)
- PIK3R5 (phosphoinositide-3-kinase regulatory subunit 5)
- MS4A1 (membrane spanning 4-domains A1)
- AIF1 (allograft inflammatory factor 1)
- THEMIS2 (thymocyte selection associated family member 2)
- TNF (tumor necrosis factor)
- HLA-DOA (major histocompatibility complex, class II, DO alpha)
- ITGB2 (integrin subunit beta 2)
- LAPTM5 (lysosomal protein transmembrane 5)
- SNX20 (sorting nexin 20)
- LILRB2 (leukocyte immunoglobulin like receptor B2)
- NCF1 (neutrophil cytosolic factor 1)
- CYTH4 (cytohesin 4)
- SP140 (SP140 nuclear body protein)
- HLA-DRA (major histocompatibility complex, class II, DR alpha)
- FCGR2B (Fc gamma receptor IIb)
- MS4A14 (membrane spanning 4-domains A14)
- IRF8 (interferon regulatory factor 8)
- LCP2 (lymphocyte cytosolic protein 2)
- TNFRSF1B (TNF receptor superfamily member 1B)
- CD1C (CD1c molecule)
- BCL2A1 (BCL2 related protein A1)
- NAPSB (napsin B aspartic peptidase (pseudogene))
- PARVG (parvin gamma)
- PIK3R6 (phosphoinositide-3-kinase regulatory subunit 6)
- CCL4 (C-C motif chemokine ligand 4)
- BTK (Bruton tyrosine kinase)
- TLR1 (toll like receptor 1)
- LGALS9 (galectin 9)
- GPR183 (G protein-coupled receptor 183)
- ARHGAP30 (Rho GTPase activating protein 30)
- CD48 (CD48 molecule)
- FCER2 (Fc epsilon receptor II)
- MPEG1 (macrophage expressed 1)
- SLAMF7 (SLAM family member 7)
- LY86 (lymphocyte antigen 86)
- MNDA (myeloid cell nuclear differentiation antigen)
- CYBB (cytochrome b-245 beta chain)
- CD52 (CD52 molecule)
- CSF2RB (colony stimulating factor 2 receptor subunit beta)
- GPR65 (G protein-coupled receptor 65)
- RGS1 (regulator of G protein signaling 1)
- SAMSN1 (SAM domain, SH3 domain and nuclear localization signals 1)
- ITGAM (integrin subunit alpha M)
- NCF1C (neutrophil cytosolic factor 1C (pseudogene))
- HLA-DQB1 (major histocompatibility complex, class II, DQ beta 1)
- MS4A7 (membrane spanning 4-domains A7)
- CYTIP (cytohesin 1 interacting protein)
- SASH3 (SAM and SH3 domain containing 3)
- GMFG (glia maturation factor gamma)
- PTPRC (protein tyrosine phosphatase receptor type C)
- HLA-DRB1 (major histocompatibility complex, class II, DR beta 1)
- CD86 (CD86 molecule)
- FCER1G (Fc epsilon receptor Ig)
- CTSS (cathepsin S)
- HAVCR2 (hepatitis A virus cellular receptor 2)
- HLA-DPA1 (major histocompatibility complex, class II, DP alpha 1)
- IL10RA (interleukin 10 receptor subunit alpha)
- IRF4 (interferon regulatory factor 4)
- TAGAP (T cell activation RhoGTPase activating protein)
- JAML (junction adhesion molecule like)
- HCST (hematopoietic cell signal transducer)
- TFEC (transcription factor EC)
- ITGAX (integrin subunit alpha X)
- NCF4 (neutrophil cytosolic factor 4)
- CD74 (CD74 molecule)
- CIITA (class II major histocompatibility complex transactivator)
- CCR5 (C-C motif chemokine receptor 5)
- HLA-DMA (major histocompatibility complex, class II, DM alpha)
- SPI1 (Spi-1 proto-oncogene)
- ALOX5AP (arachidonate 5-lipoxygenase activating protein)
- TYROBP (transmembrane immune signaling adaptor TYROBP)
- LILRB1 (leukocyte immunoglobulin like receptor B1)
- IKZF1 (IKAROS family zinc finger 1)
- IL2RG (interleukin 2 receptor subunit gamma)
- CCL3L3 (C-C motif chemokine ligand 3 like 3)
- TLR7 (toll like receptor 7)
- WDFY4 (WDFY family member 4)
- HCK (HCK proto-oncogene, Src family tyrosine kinase)
- DOK2 (docking protein 2)
- HLA-DMB (major histocompatibility complex, class II, DM beta)
- FGR (FGR proto-oncogene, Src family tyrosine kinase)
- CCL3 (C-C motif chemokine ligand 3)
- CD84 (CD84 molecule)
- RNASE6 (ribonuclease A family member 6)
- LSP1 (lymphocyte specific protein 1)
- HLA-DRB3 (major histocompatibility complex, class II, DR beta 3)
- CD40 (CD40 molecule)
- CD83 (CD83 molecule)
- CCL4L2 (C-C motif chemokine ligand 4 like 2)
- SLAMF1 (signaling lymphocytic activation molecule family member 1)
- NCF2 (neutrophil cytosolic factor 2)

Gene set: Dendritic Cell (id:145)
